Transcription factor: ZNF627 (zinc finger protein 627)
Species: Homo sapiens
Database: ChEA3 tissue library, liver
Content: genes co-expressed with the factor in samples of this tissue

Co-expressed genes (300):
SPTLC1, ZNF286A, ZSCAN12, ZNF845, MEAK7, ZNF12, ZSCAN32, ZNF304, DNAJB14, ZNF322, SMARCAD1, AASDHPPT, MIPEP, DHX29, ZNF260, ZNF180, ERCC8, ZNF420, SUCLA2, ZNF887P, OSGEPL1, METTL6, GNAI3, ZNF649, BBS12,
TMF1, DTWD1, ZDHHC20, ZFP90, ZNF658, RIC1, ZNF625, THAP9, ZKSCAN2, ZNF772, EDRF1, OBI1, POLR2B, STAM, API5, TET1, ZMYM4, CSNK1A1, LRRC49, SP3, FOCAD, SPTY2D1, COPS4, PIK3C3, RAB11FIP2,
MAP9, NAF1, UHRF2, ZNF583, ZNF737, ZNF699, ZNF354C, ZNF555, TMEM167A, TAF9B, CSNK2A1, APPBP2, CREB1, RPL7L1, KLHL9, WDFY3, IFT70A, LSM11, TMEM231, MFAP3, ORC3, WDR41, PRDM4, ZNF766, MAP3K7,
TMEM87A, BFAR, RPS6KB1, CSNK1G1, RPGRIP1L, CRISPLD1, PRKRA, ZNF283, FAM220A, SLC25A51, SKIC8, SMARCA5, IFT70B, ZNF229, MAP3K1, NSUN3, MED6, CWF19L1, SLC30A6, ZNF426, ZNF28, USP10, TMEM260, GTF2H3, GPN1,
ZNF267, ZNF215, ZNF566, ZCCHC7, ZNF543, ZKSCAN7, ZNF573, ZNF254, CDC14A, H2BP2, RAB40A, COMMD2, ZNF14, PSPC1, FAM216A, ZNF708, ANKMY2, FAR2, HSPA13, PRICKLE1, GALNT7, IFT38, ZNF846, ZNF404, FAM53C,
ZNF518B, RP11-113C12.4, CUL5, NANP, GOLM2, DPY19L4, ZNF468, MFSD11, GRPEL2, ZNF525, HNRNPLL, WRN, MNAT1, GAN, TRIM37, RNF2, HSPA14, UNC119B, TSPYL3, SENP8, ZNF813, LCORL, PALB2, ZNF141, PIGN,
DCTN5, ZNF564, ZNF174, TSPYL5, KIDINS220, CTD-2331H12.8, ZNF20, UBE2Q2P2, CCDC32, ZNF701, VPS35, MEX3C, TCF12, SGTB, ARL5A, TLK2, ZNF154, ZNF765, LARP6, ZNF415, METTL15, SUGT1, MED4, GYG1, TIAM2,
RAD17, USP3, TMEM184C, KDM5B, SHQ1, STXBP4, LL22NC03-80A10.6, SAMTOR, KRAS, STXBP5, KIF27, ZNF235, NUP37, RP11-302I18.1, STX6, ITFG1, MED27, CTDSPL2, TCTN2, HSF2, SPIN4, RP11-15H20.8, TTLL1, TRAPPC11, ZNF484,
ZFP28, MINDY2, ZNF225, ZNF669, R3HCC1L, ZNF43, TTC21B, PKNOX1, NMNAT1, ERCC6L2, CERS6, KLHL11, ZNF137P, ZNF620, ZFP30, POLR2M, ZNF714, RP11-174O3.3, ZNF677, RARS2, YME1L1, HAUS1, ZNF256, JKAMP, OGFRL1,
PLEKHA8, TMED7-TICAM2, KATNBL1, ZNF776, AMMECR1L, ZNF286B, AC007875.2, EXT2, INTS2, ZNF607, H2BP1, MTMR9, RPS3AP44, EXD2, SNAPC3, ATXN7L3B, TAF1A, ATP10D, MED17, LRRC37B, SMIM8, ARL2BP, AKIRIN1, PARG, ZNF134,
ZNF730, ZNF77, ZNF718, ADO, COPB1, FER1L5, EXOC1, C3orf38, PRDM5, GTF2H2, VPS35L, G2E3, RSL24D1, PCNX4, MSANTD4, CEP97, RAB23, TMEM132B, RCN1P2, MCPH1, KDM4D, ZNF883, ZNF550, ZNF571, POFUT3,
FBXL2, ZNF230, PRICKLE2, CNOT7, COG6, LRRC37A15P, PAFAH1B1, TAF1B, ZNF551, SLC39A10, SLC71A2, ZNF567, HOXA1, ZNF197, MAP2K4, DYNC2H1, GALNT11, PDPR, GSTCD, FAM120AOS, EEF1A1P6, SLC30A9, DDHD2, TNFRSF10D, DNAI4
